resistance to chemicals: increased (NPD6433)
Saccharomyces cerevisiae S288C, Saccharomyces Genome Database phenotype annotations

Parent terms: is a resistance to chemicals: increased

Genes whose perturbation gives this phenotype (1):
- FAS1 (tetrafunctional fatty acid synthase subunit FAS1): unspecified, classical genetics, increased resistance to treatment with NPD6433 in a drug efflux impaired (16 genes deleted) genetic  PMID:37369212; unspecified, classical genetics, increased resistance to treatment with NPD6433 in a drug efflux and efflux transcription factor (pdr PMID:37369212; overexpression, heterozygous diploid, competitive growth, increased resistance to treatment with NPD6433 in a drug sensitive genetic background (pdr1Δ pdr3Δ s PMID:37369212
